T cell mediated immunity
Sus scrofa, Gene Ontology annotations

Any process involved in the carrying out of an immune response by a T cell.

Identifier: GO:0002456
Synonyms: T lymphocyte mediated immunity; T-cell mediated immunity; T-lymphocyte mediated immunity
Parent terms: is a lymphocyte mediated immunity; is a adaptive immune response based on somatic recombination of immune receptors built from immunoglobulin superfamily domains
Child terms with annotated genes: T cell mediated cytotoxicity (7); peripheral T cell tolerance induction (1)
Aspect: biological process
Evidence codes: IBA biological aspect of ancestor; IEA electronic annotation

Genes annotated directly: involved in, IEA (4):
CD70 JAG1 MYO1G NFKBIZ

Genes annotated directly: involved in, IBA (7):
- A0A287BA94
- F1S342
- A0A287BLF6
- CD8A (CD8 subunit alpha)
- K7GLM8
- CD46 (CD46 molecule)
- LOC100736569 (membrane cofactor protein)

Further genes annotated to more specific terms (8):
AIRE, CTSC, CTSH, EMP2, PRF1, STX11, STXBP2, VAMP8
